Factor: ZBTB40 (zinc finger and BTB domain containing 40) (part 1 of 5)
Species: Homo sapiens
Database: GTRD 20.06
Method: at least one ChIP-seq meta-cluster of the factor in the promoter, -1000 to +100 bp from the transcription start site

Bound genes (12203):
BOD1, ENSG00000228952, NFRKB, KIF5C, MIB2, ENSG00000261304, VPS18, AC131235.3, PTPN22, PGAM5, DNAJB14, DLX2-DT, RRN3P1, CUL3, MED10, HEXD, AL445685.1, MSTO1, PTPRM, TCEANC, CYSRT1, CFAP61, PURG, DHRS1, GK,
GPD2, KCNB1, ENSG00000242756, PCBP1-AS1, ENSG00000261353, DICER1-AS1, GRK3, TCAM1P, STX3, RCAN1, ARHGAP6, ENSG00000258168, SACK1A, NUTM2A-AS1, APH1A, LMAN2, RNASEK, NDUFAB1, TMEM114, ZIM2-AS1, RPLP1, PEX11A, LINC01485, FHIP1B, FDXACB1,
PAXBP1-AS1, TMEM179B, ENSG00000229931, ENSG00000264668, ABCF1, COMTD1, ZNF341-AS1, AC022154.1, LLGL2, C2CD3, UTP15, BTD, FAM32A, AC091564.3, AC092117.1, MYO3B-AS1, TAF1B, ENSG00000230899, OST4, NUP214, EIF2A, RASSF5, ERVK3-1, TRPT1, GOLT1B,
PMS2P3, ENSG00000232063, CA1, UBFD1, CNGA4, KIF18B, ZFR, MIER2, ZMAT4, FXYD5, MCL1, GTF2A2, HECA, GLRA1, RNF14P2, FRYL, AL357033.3, ARMC6, ENKD1, SUZ12, FAM86EP, VMAC, NDUFA5, ABHD13, ENSG00000228323,
NSD1, EBAG9, INSIG2, ENSG00000226200, NUFIP1, ENSG00000111671, NFKBID, MIR548H2, CDC23, TMEM62, PECAM1, TPRN, ACP2, AHI1, U2AF2, ATG5, TMCC3, LRRC23, FAM193A, SOS1, ZNF738, PIH1D2, OPLAH, RNU5A-1, PPP4R3B,
BLZF1, SLC66A2, ANKLE2, ZSCAN12, Z99572.1, MUCL1, TBPL1, LOC93429, AXDND1, RAD18, DDIAS, MBD3, CACNB3, RFC3, DNAAF8, FIBP, ATPSCKMT, AGBL5, DDX6, LMO4, CASP9, PCED1B, PRND, ZNF138, IGLV2-33,
CCT6B, EIF3M, CCT2, ENSG00000279140, TSSC4, ATP13A3, COTL1, ZSWIM5, MRPL14, ENSG00000226074, APOBEC3C, AARS1, TANGO6, TCFL5, ENSG00000230021, RCAN3, AC078795.1, FAM124B, UNC50, GLMP, AMPD3, FOSL1, PPP1R26, ATP6V1H, MST1,
USP34, HERPUD1, TASOR, LOC100286962, CNPY4, ODAD4, BAK1, DNLZ, CREBRF, UBE2D3, PI4KA, ZNF83, MFAP3, EBNA1BP2, B3GLCT, MIR4530, PHRF1, KCNH8, CTNND1, ENSG00000277444, LARP1B, RN7SKP123, ACCS, AC008572.1, AP4B1,
AC004771.3, SDCBP, EEF1AKMT3, MOB1A, LINC01291, MVB12A, LRP8, MOSMO, ENSG00000279673, OSCP1, HNMT, MIR4470, NFKBIL1, KLF2-DT, CA11, BOP1, ENSG00000231154, SYNE3-AS1, BBS12, LRRFIP1, FBXW2, SH2B3, ENSG00000263627, POLD1, ACYP2,
FTH1P29, PDIA3, RETREG2, SENP1, ARG2, POFUT3, FMNL3, ENSG00000224358, ENSG00000227775, TAF13, PPP4R3A, DNAI3, YWHAQ, LIN7B, RNU6-210P, ARHGAP11A, FAM135A, GMDS-DT, GUSBP1, RAB36, ENSG00000260213, NSMAF, TMEM102, RHBDL1, IL13RA1,
IPO13, WDR13, PTK2B, TSC2, CALHM5, NDUFV3, NIPBL, SNRPD3, LOC124900430, SOX12, TYW5, PCK1, CXorf65, POMGNT1, CAMK2N1, AL158071.4, CFAP206, AC135178.4, ZNF764, TBC1D10B, ACVR2A, CHKB-DT, CMTR2, KDM2A, GOLGA6L7,
ENSG00000275106, FAM110A, ENSG00000251535, GOLGA4, CHM, SNRPF, DDIT3, Z93930.2, PDCD2, NIP7, ENSG00000271335, TRIM27, BAIAP2, THOC5, RSPRY1, CCDC88B, MAPKBP1, USE1, ENSG00000188002, VASN, COG8, HM13-AS1, KHNYN, FAM174C, NCALD,
DNAAF9, SRRM3, ARMH1, CDK1, DSG2, PTER, MAP4K1, SNIP1, CDC20, ENSG00000225914, ABHD17A, DCK, SAMD8, H4C4, ZNF277, FANCD2, TTC31, FKBP14, ANK1, UHMK1, AC103952.1, EXOSC4, AHCY, DNAJC12, CD22,
Y_RNA, PITX1, NDUFS7, ZNF106, YTHDF3, ZNRF2, DEXI, AP1M1, TRIP4, ZNF223, ENSG00000217643, UCKL1, NFE2L2, UQCRQ, ARMC10, ZNF736, TRNAU1AP, AIMP2, C1QL1, NIF3L1, IRF2, ZNF407-AS1, TMPOP2, STX4, PIDD1,
ENSG00000242244, HDDC3, ZBTB3, ENSG00000258125, ZNF818P, ENSG00000254732, ENSG00000276058, PGAP6, ENSG00000227201, HDAC5, LOC100287014, ZNF350, NUP37, MIR196A1, IRAG2, VPS26B, ARB2A, TTLL12, IMPA2, ZC3H13, TMUB2, PITPNA-AS1, AC108134.2, AL034374.1, SEC1P,
ENSG00000275559, MTHFD2L, GTF2E2, ALKBH3, ENSG00000272662, MKLN1-AS, PEX6, DARS2, L3MBTL1, SZRD1, VIM, NECAB2, VDAC2, MAGED1, USP3, ENSG00000236008, SCRN1, ZNF276, CENPA, UBALD2, CEBPA-DT, IGLV1-47, STAT3, MIR4766, ENSG00000279663,
MIR4754, AC027644.3, SNTA1, CCDC159, MGC16275, LOC124904631, TPTEP1, ZNF770, HHATL-AS1, MADCAM1, SETD1A, LOC100128059, NHP2, MITD1, NBN, CEACAM19, ZNF726, SRPRA, NUP43, AP001437.1, RNGTT, MRPL48, APMAP, CFAP276, AC104653.2,
CD274, MIR548AG2, C11orf68, SPICE1, RPL7AP20, IKBKG, SYCP2L, FOXRED1, MFF, ZNF671, ATP5PDP1, TBC1D28, ENSG00000236021, IGLV1-40, RBL2, EMC1, NCOA3, PDCD10, FDFT1, NT5C3A, AC080013.5, ILF2, AC100830.2, PIP5K1C, PCCB,
ARPP19, ENSG00000259003, ENSG00000234262, MIR5093, RAD23B, ATP5F1E, RGS12, OMA1, GMEB1, HMOX2, STX18, UBE2E2, LRRFIP2, SHE, FRG1HP, G0S2, ELOF1, NEMP2-DT, CPEB1, SRSF7, BDKRB1, MIR7974, OTULIN, MAPKAPK3, YRDC,
TMC6, OGFOD1, PIERCE1, AP000640.1, ENDOV, TBC1D8-AS1, PYROXD1, PIK3CA-DT, SH3RF2, FREM1, NEK7, TRAF3IP2-AS1, DHX40, TMUB1, SLX9, RNU6-169P, ENSG00000261761, C5orf34, FBXO36, DYNC2LI1, AL358613.2, TMEM147, ING1, CNBP, DYNC2H1,
BCL7C, ABCB9, FAF1, CYB561A3, WAS, PATJ, PDLIM2, STAT5A, TOGARAM1, AP001432.1, TP53INP2, ZNF37A, CXCL2, CFAP418, ERF, HSP90AB1, RARS2, GAB1, ENSG00000257065, ENSG00000226445, AC027514.2, LARP1, BRWD3, AC005840.2, HYOU1,
PPM1A, SDCBP2, AAMP, CDC50A, ATG13, RNF144A, EVA1B, VWA1, ZNF808, ENSG00000236352, VPS41, LOC105374655, AKAP17A, RPL23AP65, CCDC169, PLCG1-AS1, ENSG00000246898, CDC37L1-DT, LMBRD1, SPATA33, FTX, PCYOX1, DCTN1, ENSG00000230337, ENSG00000272104,
NSG2, STRADB, DCUN1D3, IARS2, ANAPC5, ACADM, AC008735.2, WWP1, PTBP1, BTAF1, AC018767.3, FBXO27, ARPC1A, ZAR1L, CTSH, KDSR, IFITM1, CXCL3, AP2S1, SNORD3J, MILIP, ARF1, ENSG00000159216, LTA4H, RABGAP1L-DT,
ACSL6, ZNF230-DT, ERC2, BCRP8, DNAJC5, NUDT18, FAM168B, CDHR3, ANKRD33BP1, CBX4, ENSG00000225055, ENSG00000267032, SFXN1, GRAMD4, ZKSCAN8, SHLD2P1, ATP5PB, RNPC3-DT, TRAPPC14, ENSG00000261071, AL118558.3, TIMM21, VPS37B, INTS11, TTI2,
VMA22, PNPLA8, PRKRA, MT-CO2, RECQL4, ENSG00000251301, CCL26, RAB4B, AP001099.1, VSIG10L, AZU1, CDK10, RILPL1, H2BC17, KBTBD7, SEMA3C, LOC101929566, SLC35B1, NAMPT, REN, BRI3, ENSG00000266304, SARM1, BUB1B, RPS27AP4,
KLHL27, ANKRD16, RNF213, LYPLAL1-DT, BBS9, HTR1A, SH3GL1, TIPIN, UEVLD, MEGF11, ABCA15P, DIXDC1, STIL, B2M, ENSG00000254762, TSR1, CSTF2T, RAB7A, NR1H3, GSPT2, PLEKHF2, ERGIC3, METTL25B, AQP1, PIGO-AS1,
SAR1A, DTYMK, SLC2A5, BAMBI, SLC2A4RG, WDR73, ATG14, CCNL2, NOM1, ALG6, RPS19BP1, ARHGAP12, THADA, IFT57, TRPS1, CRADD, MED1, TAMM41, TGIF1, DXO, TRIM59-IFT80, SLC71A2, ENSG00000279601, CCDC92, PEX3,
ENSG00000255073, ING2, ATF5, ZNF710, DKFZP434A062, NMU, TMEM94, CBFB, SCGN, ANKRD17, ENSG00000275674, SNORA57, PMF1, HECTD2, NOP14, LINC02453, SPAG16, VPS51, CEP164, ENSG00000283299, TRIM6-TRIM34, SLC35D4, MYCBP, MYOF, SLC9A5,
ENSG00000250061, NBPF12, SEC31A, ENSG00000203363, RIPK1, CCDC43, KBTBD4, RHOXF1-AS1, ENSG00000227008, FAM76A, TUBB, SYT17, MROH8, MELTF, EPHB2, DCTN6, SKP2, MAGEC1, AHNAK, LTBP3, LTBP1, SF3B5, ENSG00000278928, NIT1, RASSF3-AS1,
AC104506.1, RBBP8, MAFA, AP000474.1, SH3YL1, ENSG00000253887, CDPF1, UNC45A, RIPOR3, PCNT, TONSL, ALDOA, SACK1H, LEMD2, TMX2-CTNND1, KTI12, MCAT, NAA38, AL132857.1, MMP11, PSMD14, WDR43, RPIA, KIAA1328, SLC8A2,
IGLC2, ERMAP, FGD3, NR1D2, DNAJB9, ENSG00000269961, ABCA10, DUSP12, CCDC157, MIR4487, DHX34, DDX39B-AS1, NLRP1, GM2A, AREL1, TMEM50B, TSNAXIP1, MAFK, PSMD7-DT, PALMD, ZBTB44, TRMT2B, CCDC82, RPL21, ENSG00000237352,
MPDZ, ZSCAN10, ENSG00000179038, WDR75, CARS1, TRIM45, SNORD12C, SERHL2, NPHS1, ENSG00000259943, CFAP126, EXOC4, NR4A3, NUBP1, TEX10, L3MBTL2, SYTL1, GRINA, ATP5F1A, AL139035.1, FAAP24, RBM6, LEKR1, ENSG00000269921, ZZZ3,
WAPL, STX1A, NDRG1, RPF1, FAM87B, AC012313.7, PLEKHA3, AL359636.1, SLC17A7, CCDC163, RLIM, SNRPB, LOC105370047, NABP2, PKD1L2, LHFPL4, CHPF, AGGF1, AGTRAP, CFAP57, YTHDC2, RASSF1, DBF4, ARHGAP4, SLC39A8,
LINC01315, LONP2, PRKCSH, DDX21, SFMBT1, CMTM3, GEMIN6, FMC1, ZNF747-DT, GOT2, SCAP, MIR4536-1, CD320, FNTB, HSPA13, ZNF23, GUCD1, SLC19A2, REV1, TMEM216, AC126696.1, CCNH, TIGD6, SEC24B, GOLGA6L26,
CECR2, LOC105371773, RHNO1, AC044849.1, ARL6, PACC1, MICAL1, ENSG00000186184, C1QBP, AC244517.9, PBX1, MAP3K5, MT-TL2, ENSG00000258427, CRNKL1, TSACC, ARPC1B, NUP210, RAB3IL1, POLR1HASP, NDOR1, RPS17P6, ENSG00000274381, LYPLAL1, ETFA,
RANGAP1, CBX6, ERVE-5, PIK3IP1, MGST2, CLDN6, LDAH, AC016831.1, ENSG00000277524, CHIC2, ENSG00000251003, NSUN3, AC055716.3, APOL3, RACK1, PDE8A, ENSG00000233806, AL596094.1, MIR3613, LOC101929408, ENSG00000280187, AGPS, TTC4, DGAT1, EIF4A2,
ZNF74, ENSG00000213904, ZNF697, CLSTN1, SNORD55, CCPG1, PPAN, VAPA, PAXIP1, STIM1, MYRF, GALNT14, C1D, RALY, VAMP2, RN7SL108P, HOXB5, AMDHD1, H3C12, TMEM259, ENSG00000272822, ENSG00000273269, CCDC3, POLR1B, AP001412.1,
ENSG00000272896, TMC8, NLRC4, CACNG8, KLHDC8A, CHTF8, ZNF205, FBXL19, EIF1B, DNAJC18, GEMIN4, TMEM214, ZSCAN23, TRAF7, UBE2N, LOXL1-AS1, AC004839.2, TMPRSS4, FGF13, ZNF655, SLC30A9, FAM222A-AS1, AP001267.4, GRIK5, TMEM165,
MIR17HG, RPS11, DLG1-AS1, ACTL6A, ENSG00000273734, ENSG00000279422, MAD2L1, LINC03021, FRG1CP, ENSG00000248334, SAP30BP, RN7SL496P, SLC9A3P2, MACO1, MAPKAPK5, RNU1-58P, WSCD2, PIH1D1, ZKSCAN7, ENSG00000257818, IGSF8, SCAMP2, AC084018.1, ZNF852, RWDD2B,
BX470209.2, AC091133.3, ZNF254, ENSG00000283147, DOK4, IL1A, QPCTL, PCBP4, SYNGR2, DYRK1B, GNL2, NCK2, EPB41L4A, LINC01254, SNORD18A, PAPOLA, FLT3LG, EMC8, ENSG00000271616, LMF2, AQP10, NUTF2, ARAP1, IKBIP, OSER1-DT,
SCGB2A1, PSKH1, C8orf76, LIN28B, SAMSN1, TRIM16, ZNF594, DPH1, REST, SHROOM1, ENSG00000257800, PTPN13, ENSG00000259755, PROS1, ATP4A, ANKRD54, ENSG00000229947, LINC00933, PLB1, AP3M2, ATF6-DT, JMJD4, MTPAP, ENSG00000253320, MCAM,
ZNF7, ZER1, LAMTOR5, PLEKHM1P1, RABGAP1, MAT2A, CLASRP, RPL28, NCBP2, GPRIN1, IFT20, RNASE6, H2BP3, OXSM, ABCC1, BAZ1B, NUAK2, ENSG00000257921, ENSG00000230910, DYNLL2-DT, BCL9L, ELOVL2-AS1, AC011445.2, SLC12A9, SYT3,
NDUFC2-KCTD14, ZNF316, ZNF865, FTSJ1, TSEN54, BNIP2, SRP14-DT, MIPOL1, C12orf60, KRT15, TMEM17, RPSAP46, C4orf46, SORT1, TOR2A, ENSG00000229273, UQCC3, CDKN2D, TRAPPC13, AC084082.1, ST20-MTHFS, RAMAC, CHRNB1, USP36, AC015912.3,
FAM50B, C1orf35, TAF1D, RNU2-6P, SPRYD3, FKBP1A, STAG3L3, DNAJC9-AS1, GMPS, ZNF442, C19orf48P, TUBA1B, PKP4, ENTPD7, YPEL1, KANSL3, WASHC2C, COQ6, DPM3, DSCC1, SLC4A2, ENSG00000277602, ENSG00000260742, HYCC1, ENSG00000237945,
UTP4, S100A11, ACSM1, RGP1, SMAP1, ZNF252P, NECAP1, DOK2, PASK, HSF4, SOCS2, COX6B1, AP5B1, CGB1, NRIP3-DT, LOC124904669, AC012506.2, HDHD2, EIF4G3, APEH, SLC7A11, RPL36A, HOMER2, UBE3C, MIR4736,
PLSCR2, ENSG00000255198, ASIC1, CTSZ, ENSG00000271049, DEPP1, RBM17, KCNIP2, OIP5, NUFIP2, MAN2A1, ENSG00000273257, ZNF57, MUS81, ENSG00000279840, HARS1, PNPLA6, THAP3, ENSG00000231909, PRSS27, ATL1, ENSG00000262691, RPS23, THUMPD1, AL133304.1,
LAMB1, SLC25A33, MAPK3, SCAMP3, DCUN1D5, C6orf120, EOGT, DRAM1, LINC00662, EXOC3L2, ENSG00000227245, IL18R1, SLC71A1, ENSG00000228393, UBE3B, GLUD1P2, ULBP2, STXBP3, DTWD2, CCDC51, NEMP2, JMJD1C, FANCL, JUNB, LINC02210-CRHR1,
HDLBP, COX7A2, ZNF140, ADGRL1, AGAP1, TMEM35B, OSGEPL1, MRPS35, ENSG00000229407, PPP1R35, PFDN5, EIF2S2, MIATNB, RECQL, PHF20L1, ZDHHC17, NKAIN4, EFNA3, CSRP1, ELL2, ENSG00000124593, YWHAE, RNU5E-1, SYP, AL158817.1,
GTSF1, SPATA2L, POLR2L, HIRIP3, CRK, ENSG00000261439, NUDT15, ZNF212, COX10-DT, LINC01537, MIR4512, FAM91A1, ATP6V0B, KMT2D, MAD1L1, SPOPL, LOC124900476, TFIP11-DT, SP5, ENSG00000272677, NRARP, CARHSP1, MAP7-AS1, LZTS2, CCDC74A,
LRPPRC, ACTR10, AC002470.1, SLC25A26, LOC105377603, C10orf71, UTP3, SUGP1, NCR3LG1, SNHG10, ENSG00000267699, QKI, KCTD16, MIR1205, PHKG2, ENSG00000280734, AP004609.3, PEAK1, MGAT2, TIPRL, GPR199P, SNORA80D, BAG3, TUFT1, LMBR1,
GPN3, ZNF317, CDC27, POFUT2, POLR2J2, KRTAP5-AS1, ZNF665, EEFSEC, SNHG19, SH2B2, TYMS, RPL36AL, MTG1, NEBL, COG4, PANX1, ZFYVE27, BAG6, ENSG00000188280, RNU7-60P, SMKR1, GFM2, ENSG00000279988, ANKRD60, ZNF134,
ENSG00000280367, FASN, MIR5087, MTR, ENSG00000261514, MSH5-SAPCD1, IRF6, CROCCP2, DUSP3, MEGF8, ENSG00000272916, GANAB, YIPF4, SIRT3, NAA80, CRABP2, MEA1, ENSG00000204709, ENSG00000231547, MYO6, TLR6, QTMAN, ZFYVE9, MAP2K3, GFY,
PLK1, JADE2, AC004895.1, HCFC1, ASB16-AS1, ENSG00000228601, HEATR6, EHD4, PUF60, RPL5P24, ENSG00000279809, AC098934.4, TICRR, PUS7L, KDM4D, RBM48, GPKOW, INSR, MLLT1, ARHGEF18, C11orf58, MATR3, VPS35L, MAGEA8, SSH1,
CAPN9, ZSWIM3, ARHGAP15, ZNF496, PER3, POM121, WDR25, APAF1, OTULIN-DT, SIRT6, CHCHD10, LIN54, MUTYH, TTYH2, AP3S1, AC012368.1, PIGO, AL035701.1, FAM117A, RGS10, ENSG00000254601, ENSG00000267110, MOB1B, LINC00886, INKA1,
NRIP3, CBX8, TMEM203, MAST4, WBP2, MKKS, LARS2, EIF4B, ZNF263, BIRC5, RNF166, ZNF48, STARD10, TMEM67, DSTN, AC010445.1, ZNF461, ANKRD34A, LINC01607, FSTL3, ZBTB43, RSRC2, POLR2C, ZNF93, SELENOH,
SRRT, AP4M1, MYBBP1A, RNF215, AC007731.3, NDUFA12, RHCE, ADGRE3, ENSG00000278963, FYB1, SYNJ2BP-COX16, IPO11, CLHC1, PLAGL2, SKAP2, PAGR1, STN1, GTF2F1, RNASE4, MIR4706, SLC20A2, MIR548AU, APLP2, ENSG00000268267, ECI1,
IFT46, NGRN, CENATAC, INPPL1, DHX30, PTPRR, ENSG00000234352, ZNF77, BCORL1, ENSG00000236677, ENSG00000213160, CSNK1G1, RNF38, TRAPPC11, MARCHF7, PRDM15, TSSC2, OS9, SEPTIN7-DT, LOC124900530, KLHDC2, ENSG00000269026, LOC729732, SLC25A11, TRBV7-2,
CDKN1A, PDE3B, CCDC25, PFDN4, NDC1, ENSG00000132204, LINC02139, WDR77, UGGT1, ENSG00000225969, LOC124903784, UBA6, VPS37C, PSTK, RPL5P10, RNF114, COL16A1, LOC124900246, AC138932.5, PPM1J, CARF, AL354813.1, C19orf25, CDK2AP2, AC105206.1,
GAL3ST4, AL133343.1, CSF1, SNX5, ZNF470, SPAG1, PEX2, ERBB3, CEP89, KRABD3, KARS1, MIR4482, ADNP, B3GALT9, SMARCE1, RPL39, ASB18, MCM3, RETSAT, CCDC191, NCKAP1L, RNU6-820P, MED18, ENO3, FGD5P1,
KRT10, TMCC1, DGLUCY, SPRY4, KLKP1, IRF2-DT, BIN3, DBR1, COX14, ENSG00000233264, CYB5D2, THAP9-AS1, WARS2, PKIB, ZNF641, AC090826.2, LEPR, AC021188.1, KLHDC1, POGZ, UTP25, FYN, NCOA6, LINC02762, WWC2-AS1,
VIRMA-DT, ARHGAP42, MSI2, ENSG00000270604, DESI1, ZBTB11-AS1, DOLPP1, HEATR5B, DPP8, C1QTNF1, DDX59, WBP1, IGSF1, RPS21-DT, ENSG00000225506, ENSG00000272410, FASTKD4, FAM89A, AC025766.1, ACBD4, LEPROTL1, ENSG00000253819, LSS, CSRNP2, AL365436.2,
SIKE1, AL590787.1, EDF1, MRPL28, NMT1, CFL1, EFHC1, CAPN12, AC073896.4, ASB8, TIA1, NAGPA, FBXL19-AS1, GALNT8, ZNF18, SLC16A3, FAM88B, ENSG00000260000, DYNLT2, KLHDC8B, SLC17A3, LINC02572, MTRFR, ENSG00000270761, NAA50P2,
ENSG00000260101, HM13, ENSG00000279119, OXR1, PRMT5-DT, ZSCAN32, NUDT5, PTGES2-DT, VPS36, GRM1, ENSG00000233854, AC074286.1, ENSG00000270419, ENTPD1-AS1, ZNF141, IGSF3, MTFP1, AC010654.1, PEX16, AC231533.1, HLA-DMB, FBXL14, PINK1, TNFRSF11A, NDUFA2,
SLC7A6, STK3, TMEM191C, SMIM26, ENSG00000283619, MROH6, KCTD10, VPS4A, WDR33, ST7-OT4, ALG10B, TRIM56, AC009961.1, BUD23, ZNF22-AS1, NTRK1, AC015795.1, DDIT4, RER1, LINC02008, AC135782.3, PHPT1, SDHAP2, GLT8D2, PPM1E,
GPR107, SCMH1-DT, MLEC, GFER, REEP4, C7orf25, YARS1, ZNF702P, ZNF460-AS1, ENSG00000261645, CFAP97D1, LRRC71, MEMO1P4, PTMS, PET100, DDX25, TVP23B, PHF21A, ZSCAN16, LINC03235, PPID, KNSTRN, FXYD6, TAF2, LINC01694,
CHD9, SLC7A6OS, TMED9, ZNF384, ZNF407, ROCK1, EWSR1, FLOT1, CTBP1-DT, ZNF559-ZNF177, ADGRB3, CCNB1, PCSK4, LINC01609, ATP5F1B, THEM6, NDUFAF6, ACLY, DST, ENSG00000237643, POLR2J4, AL031733.2, RFX1, ANXA2R, TRIM61,
PSMD9, PSMA6, DPAGT1, CCDC71, LOC124902280, ITGB3BP, MUL1, SEPTIN7, SF3B1, PTPMT1, PEX7, CCDC137, VMP1, RPP38-DT, SDE2, COQ7, AZI2, JPX, UBAC2-AS1, ZNF232, PPP4R2, DLEU1-AS1, N4BP2, ZFAT, UBE2Q2,
HSPA1L, CERT1, ENSG00000064489, ENSG00000267036, TAPT1-AS1, ENSG00000245910, AANAT, MED29, CFLAR, METTL17, TLK2, CCZ1P1, BAHCC1, SVIL-AS1, PRR14, LUC7L3, CSNK1D, TSTD3, STK16, GALNT12, WDR6, MRPS31, LINC01278, RNPEPL1, PIGBOS1,
SBK1, PHC1, NFE4, ACTR1B, ENSG00000267321, PAK1, RHOF, ENSG00000281010, CD59, RPS2, MAP4, TXLNG, AC092916.1, ARRDC1, GPRC5D-AS1, ERH, PHACTR2, FBN3, ARL4A, HELZ2, WDPCP, POLE3, ENSG00000206828, TMEM38A, CHCHD7,
LIG4, HNRNPH2, ZNF644, DNAJC7, SUGT1-DT, LNX1, GXYLT1, PYCR1, ENO1-AS1, LYSMD3, ZNF33B, SPTBN4, H2AZ2-DT, SPCS2, ZCCHC7, ZUP1, ENSG00000226853, ZDHHC1, WDR27, EP400P1, CHEK1, TECPR2, TTBK2, RN7SL346P, JUN,
AP3S2, SYAP1, SCAI, ZNF787, TTLL11, SKIC8, KNTC1, FARSA, PEX1, RFESD, TNFRSF8, HSPE1, UGCG, DOCK4, DDX39A, HSD17B10, ACTR6, MIER1, KLF11, TMEM39B, SACM1L, BMF, GUF1, TRMT61A, ENSG00000272524,
ZNF564, RPS2P32, RMC1, XRN2, MINDY2, TSLIG3C, OVCA2, MIR5708, ENSG00000273596, PAICS, TMEM145, DHX36, METTL9, H4C1, LRRC45, MORF4L1, STPG1, ZNF774, BRWD1, ENSG00000271559, ENSG00000229539, PET117, HAUS4, CDCA2, PIP4P1,
TMEM126A, ZNF85, SPDYC, CCT4, AL034428.1, CHKA, ENSG00000270876, HMGCS1, BFSP1, SRFBP1, PIK3CB, KCNJ4, ATP6V1E1, GSTCD, CLIC3, APLP1, SCYL2, GDF15, ENSG00000245281, HSPA4L, AC010327.5, TRAPPC2L, AC097532.2, LOC124900372, LETM2,
NUDT12, FIRRE, POLR3GL, TTC23, AC007029.1, AC131934.1, PKD2L2, SLC23A2, NOD2, MFNG, SSRP1, ENSG00000229922, MYEOV, PDSS1, ATL2, CCL5, UROD, IL1R1-AS1, ST7L, TRIM52, MSC-AS1, RSBN1, ARID4A, CIRBP, LOC105372738,
LINC01398, SPATS2, ENSG00000230258, ATF7IP2, KLHL32, RPS5, CYRIB, NME1, TANK, OTUD7A, MDGA1, MATN1, STT3A-AS1, HNRNPU, NDUFC2, ZNF701, ENSG00000279884, NSA2, WDR46, MYD88, RNF2, NSUN5, MYBL1, ENSG00000245322, SCAND3,
FOXK2, NQO1-DT, LRRC61, SRCAP-AS1, TDH, GCHFR, DCLRE1B, NPAS1, POC1A, PLA2G4C, CDON, ABCC12, C17orf113, PARP4, PAFAH1B1, ADGRG1, LINC01012, RORA-AS1, SNAPC2, APPL2, MIR1915, ZNF681, ICMT-DT, LINC00607, ENTR1,
FO704657.1, FAM53B, CAST, ENSG00000243300, PLAG1, TIMM22, AL359237.1, ZNF687-AS1, C19orf44, AL080276.2, DOCK6, FAM81B, PRP4K, EIF3E, SEPTIN2, SDAD1P1, AP1G1, ADAR, SCYL1, NEMF, TMF1, AC082651.4, TMED1, USP2, SCO1,
ENSG00000260565, THBS3-AS1, BTBD19, ERRFI1, SMU1, SQLE, C3AR1, SUGP2, COA7, NPHP3-ACAD11, ZNF250, FHAD1-AS1, NLK, TNPO1, DPH2, CBFA2T3, LOC101928796, UTP11, CDC37, ZNF780A, AC107294.1, LOC105373343, AC083843.2, ZFP91, TNKS2-DT,
SLC16A1, PEX11B, HNRNPL, RBM8A, CEBPZOS, ENTPD8, XIST, EIF1AD, SMCR8, SNRNP25, RFX7, ENSG00000259788, STAT6, ITK, RIF1, ASH2L, CAGE1, SNHG7, TMCO1, TGFBRAP1, ENSG00000176933, EIF3D, TBC1D22A, SYT5, RPL3,
IFNGR2, AC015813.4, HMGXB3, LOC124904478, C9orf85, TIGD4, MECOM, SERPINB1, AC000120.1, H3C4, MEMO1, PSMB5, RTCA, ELL, RDH11, AC103876.1, ADD3, ENSG00000280429, NEAT1, AMZ2P1, KHSRP, ANKRD13C-DT, TVP23C, ENSG00000264772, LINC00910,
IL18BP, ABR, DISP3, FBXO33, MEAF6, ZNF776, ENSG00000183674, KIF2A, YLPM1, EIF4A3, ETFBKMT, ENPP3, TSPOAP1, LINC02733, NOPCHAP1, PSMA7, ENSG00000272752, TMC4, KLF4, DBF4B, ESAM, MKNK2, OCIAD1, DPH3, ENSG00000270149,
ASXL2, CFAP99, GPS1, IL6, SDF4, ENSG00000228265, AF111167.1, SAXO6, SLC2A9, EIF2AK4, MTRR, TNFAIP1, TMEM273, WDR4, TRMT1L, ENSG00000270136, PTDSS2, ENSG00000269388, TRIM8, C1orf50-AS1, STXBP5-AS1, ENSG00000255136, IRX5, LGALS8, BRK1,
AC026391.1, CCDC38, RNU5A-8P, RPL36A-HNRNPH2, CRAMP1, ZNF833P, LCORL, EMSY-DT, KRI1, LINC01470, MAGEB1, CRELD2, TOMM40, PTCD1, ENSG00000234008, LOC124902453, MT-TD, HBP1, AC026202.3, THYN1, LRRC20, IFI27L1, C12orf76, C18orf32, SYNGR1,
PAXBP1, PLGRKT, TACO1, VILL, RIMBP3, SPIDR, LOC100507053, RPL15, SNAP23, KPNA1, ALAS1, ANKRD27, EPS15L1, CABIN1, FICD, LYAR, NMNAT1, WDR36, CPT1A, PXK, MIPEP, ME2, ATAD3B, LINC02739, TMED10,
AC069213.1, RBM39, SPART-AS1, GHRL, WDHD1, CTSD, COQ8A, AL132711.1, RGS9BP, ITPKC, SGO1, GVQW3, CYP4F36P, TWF1, NF1, ENSG00000280211, RPS14, VCPIP1, CHERP, HERC3, TPM3, CREB5, USP9X, RRAS, GOLM2,
ZNF41, H2BC15, H4C12, SETDB2, MAG, AC117394.2, ESYT1, ENSG00000226239, KDM6B, SFXN5, PCSK6-AS1, ENSG00000227295, BPTF, LRRC41, PRKACA, UBE4A, AGK, SLC41A3, TBC1D22B, KHDC1-AS1, CCDC39-AS1, MLF1-DT, MRPL46, ENSG00000255568, TOMM70,
SMN2, KDM7A-DT, TULP3, TYRO3, KRABD2, UBXN8, ZNF239, GSK3A, ZNF749, ENSG00000267261, ATG4D, SRCAP, MYORG, MAGED2, MAEA, LINC00667, SDSL, RAB11B, ENSG00000203804, SEC23A, AC106028.4, ZNF195, ENSG00000277511, MZT1, FAM86B1,
PRDX5, WDR89, TTC32, CCN1, RNF13, PRKACB, ERCC1, ENSG00000275372, CFAP95-DT, DCLRE1C, TEX11, LINC02987, MAP3K7, PPIL2, TMEM33, FCF1, DEDD, RN7SL2, CETN3, MLYCD, ENSG00000206417, NUBPL, AKR1B1, CCDC69, VTN,
TAF1C, ZBTB7A, TDRKH, GOPC, RPSAP28, RAB26, TESMIN, NSMCE1, ENSG00000274322, VPS33B, DCTN4, LMAN2L, EPB42, SCMH1, CDR2-DT, MALSU1, TMEM14B, ENSG00000275613, UBA5, ANKHD1-DT, EXOC1, CDT1, MFAP4, HEBP2, AL603756.1,
SBNO1, MTX1, BRD9, NRAS, ENSG00000257129, BRAF, NKIRAS1, OSTC, ADRM1, SLC5A3, AF127936.1, SLC7A5, HIBCH, JMY, AC084036.1, STOM, PRKDC, NOL6, PSENEN, RAB40B, NQO2, PDGFRB, ZNF112, CWC22, ZNF252P-AS1,
AL627171.1, BCL3, LOC105373888, TCEANC2, PIGV, SLC9A3-OT1, PUSL1, PTCH1, OSTM1, TRIM4, PFKP, SLC38A1, RPL23P8, MUC12-AS1, CFAP54, H4C3, GTF2IRD1, LOC124904695, PPBPP2, SCFD2, KLHL5, DNAAF5, SUMO2, TMEM141, ZNF558,
RABL6, CYB5R5, NT5DC3, GTPBP8, SAT1-DT, SHB, SETD5, TAP2, CNPPD1, DIABLO, ADPRM, KCNH1, ADCY9, RNU6-1183P, LINC03023, GRHPR, TSTD2, C19orf73, RPP30, MAJIN, ZNF443, NOP16, NDUFB3, PALB2, ENSG00000116957,
SLC38A7, NOP2, AC013565.3, RCOR3, LINC01448, UBN1, ENTPD5, RPL23A, PTAR1, IGKV2-18, PVR, ZNF236, SLC3A2, CUL4B, ATP6V0D1, Z99774.1, UBE2H, ELMOD3, PRO1804, LATS1, ENSG00000205794, CPSF7, RCC2, SNAPC5, ENSG00000279613,
TMCC2, ENSG00000196741, ABCD1, MFN1, ORC6, SLC30A6-DT, MBD1, MZT2A, SAXO2, MTHFR, URAHP, RIN1, INO80B-WBP1, ZNF10, RNY3P11, CUTC, INTS6, MAGEH1, RNU4ATAC18P, ENSG00000256377, BCRP7, RPRD1A, IFIH1, SLC25A12, AL049775.2,
LOC107984643, ADAT3, ENSG00000188185, MIR548AX, CDYL, WDFY1, TMX3, RASSF3, IFI27, ZSCAN5A-AS1, TRIM6, CHMP2B, LINC01399, AL133467.2, KIAA0319, SMNDC1, MIR6833, TGFBR3, SARNP, AC093503.1, FRAS1, SEMA4F, AP2M1, DNAJB13, WIPI2,
PREX1, WDR38, DUSP2, CAPN10, DNAJB6, TCF4, ZNF850, DPP3, ZSCAN21, COLGALT1, RPL41, MSL3P1, MAP2K2, ENSG00000245958, ENSG00000272525, ZNF215, PDE2A, DCDC1, CORO1A, RASGRP4, PAF1, IER5, HMGCL, TMEM263, ENTPD3-AS1,
ENSG00000182814, XYLT2, THAP11, SLC35F5, TMEM121, PIN1-DT, ENSG00000228616, MAX, ZEB2, TMED8, H4C13, CNTD1, WDR18, SESN1, ENSG00000258674, CD82, KRT86, LSM8, NUDT19P5, SLFN13, SYF2, LOC730098, TBC1D25, NDUFS5, RPL34-DT,
IL23A, SGTB, SLFN5, INTS3, RNU1-108P, APOL1, ZNF721, PJVK, WDR24, GLRX5, TMEM160, NSUN5P2, LOC124900275, PHKA2, FLJ38576, DPEP1, HRH3, LPCAT1, RNF113A, VTRNA2-1, ZDHHC6, RNU6-327P, RPS6, LINC02882, CSTPP1,
COX15, SEM1, TNRC6B, RAI14, TLR1, ZNF514, AVPI1, CSAD, PHACTR1, LINC01679, ENSG00000279865, RN7SL304P, LOC105379109, PARP6, RUBCNL, MSH5, PGM5P2, GTF3C2, ENSG00000269473, DIP2A, LRRC49, C16orf95-DT, CREB3L4, AC026785.3, WDR48
